Transcription factor: PPARD (peroxisome proliferator activated receptor delta)
Species: Homo sapiens
Database: ChEA3 tissue library, brain
Content: genes co-expressed with the factor in samples of this tissue

Co-expressed genes (300):
FKBP8, RPS6KA4, MINK1, GRK2, NFIX, TLE5, KLC2, EEF1A2, MTSS2, CAMTA2, ATN1, KIFC2, TOM1L2, HCN2, MAPK8IP3, PIP5K1C, GRINA, CEP170B, MGLL, TNK2, MEF2D, MAP3K10, ANAPC2, ARHGAP23, SCAF1,
IQSEC2, SLC25A23, CNTNAP1, MAFK, CBX7, SIRPA, BTBD2, ATP1A1, MLLT6, TPCN1, DGKZ, PACSIN1, ABTB1, PPP1R9B, PLEKHM2, GIT1, ITPK1, GAS2L1, DLG4, ALDOA, CLSTN1, IQSEC3, ABHD8, USF2, PHYHIP,
LYNX1, DMTN, BRSK1, WBP2, ASPNAT, CLIP2, SLC22A17, KCNC3, INF2, UNC5A, PTPA, SEPTIN5, HR, ADORA1, FBXL16, RHOB, AGAP3, DNAJB2, AC255361.1, RP5-1187M17.10, SLC8A2, AJM1, NBL1, GDI1, FAIM2,
DPP7, CLPTM1, TMEM151B, SLC17A7, ITM2C, PNPLA6, FBXO41, ZBTB4, TESK1, GSK3A, SYNGR1, PPP2R5B, PRRT1, TNFSF12, SCAMP5, PDZD4, STX1B, ARF3, KCNAB2, ZBTB47, ARHGEF25, NSMF, ABCA2, IGSF8, KNDC1,
GPR162, THRA, NCDN, ADAM11, ADGRB2, SYNPO, PPP1R12C, PANX2, MICAL2, BSG, PRKAR1B, JPH4, PFKP, MT-ND2, KCNJ9, DAB2IP, CPLX2, CLIP3, JADE2, TPPP, LGI3, SYN1, TNS2, ST6GALNAC6, SCN1B,
SLC6A17, CLSTN3, NDRG2, INTS1, JPH3, DNM1, ZER1, FAM131B, MAP4, CDH22, TBC1D9B, MAPK8IP1, SSH3, RAB11FIP5, NDRG1, SBF1, TUBB4A, RUSF1, ATP1B2, TEKTIP1, SLC6A7, ARHGEF4, SPOCK2, TICAM1, OGFR,
PRKCZ, GABBR1, COBL, BEGAIN, DIRAS1, MAPRE3, SUN2, ARHGEF2, HPCAL1, PSD, TOLLIP, TNXB, SH3GLB2, AP2M1, NR1D1, CAMKK2, SNCB, GABRD, RUSC2, LMTK3, CAPNS1, NCS1, SLC6A1, RGS11, FMNL1,
NAPA, SLC12A5, NACC2, RUNDC3A, CDK18, FURIN, CIC, ADGRL1, MAPK8IP2, NRXN2, PFKFB3, TMEM59L, APBB1, ATP1A3, PKD1, NEURL1, PRRC2A, SNPH, IRF2BP1, PRKCG, SNRNP70, GNAO1, HID1, ATP6V1G2, TLE2,
ZC3H7B, STXBP1, GRIN1, SPRYD3, PSAP, PPAN-P2RY11, MAPK3, IQSEC1, MT-ND4L, GOLGA7B, ZNF358, ACAP3, PLCH2, MLF2, RPH3A, SPATA20, B3GAT1, PCDHGC3, CPLX1, CTSF, SHANK1, EVI5L, LY6E, NPTX1, PPP6R1,
RAP1GAP, PTK2B, GRAMD1B, AP2A1, CTSD, BCL2L2, CAMK2B, MCF2L, PPP2R2C, GRIN2C, ACADVL, SHISA4, ITPKB, SRCIN1, CADM4, SEMA3G, KLHDC3, PRKACA, NCOR2, DNAJC5, NISCH, PPFIA4, TEF, PEA15, NPTXR,
GGT7, ADD1, CRTC1, LMTK1, AARS1, TNPO2, ZMIZ2, TAOK2, NHERF2, NRSN2, KLF9, DVL1, ABCA3, EPHX1, MAN2A2, NRGN, RASGRF1, ARHGDIA, CD99L2, BHLHE40, ALDOC, RAB3A, GNB1, KIF1A, PTGDS,
APLP1, AGAP2, HDAC5, ATP2A2, CLUH, ARHGEF17, ABR, ATP13A2, YPEL3, ENO2, MEGF8, NYAP1, NFIC, PI4KA, ANKH, PPFIA3, CD81, PRRT2, PITPNM3, FAM107A, TP53INP2, CA11, CHRD, FAM163B, RAP1GAP2
